Organism: Nakaseomyces glabratus CBS 138
Source: Gene Ontology annotations
Aspect: cellular component
Evidence codes: IEA electronic annotation

Genes annotated directly: located in, IEA (14):
- CAGL0A04675g
- CAGL0B03619g
- CAGL0D02508g
- CAGL0E06556g
- CAGL0F03223g
- CAGL0G09020g
- CAGL0H04961g
- CAGL0K06347g
- ENA1
- HXT3 (sugar porter family MFS transporter)
- PHO8 (alkaline phosphatase PHO8)
- PHO84 (phosphate transporter PHO84)
- RSB1 (phospholipid-translocating ATPase RSB1)
- YCF1 (ATP-binding cassette glutathione S-conjugate transporter YCF1)

Further genes annotated to more specific terms (16):
- ATG1 (serine/threonine protein kinase ATG1)
- CAGL0D05852g
- CAGL0E00649g
- CAGL0E02607g
- CAGL0E05148g
- CAGL0E06226g
- CAGL0G01430g
- CAGL0G06138g
- CAGL0H03729g
- CAGL0I03652g
- CAGL0J05104g
- CAGL0K02761g
- CAGL0M00352g
- PEP12 (SNAP receptor PEP12)
- PHM4
- VPS27 (ESCRT-0 subunit protein VPS27)

GO term: fungal-type vacuole
A vacuole that has both lytic and storage functions. The fungal vacuole is a large, membrane-bounded organelle that functions as a reservoir for the storage of small molecules (including polyphosphate, amino acids, several divalent cations (e.g. calcium), other ions, and other small molecules) as well as being the primary compartment for degradation. It is an acidic compartment, containing an ensemble of acid hydrolases. At least in S. cerevisiae, there are indications that the morphology of the vacuole is variable and correlated with the cell cycle, with logarithmically growing cells having a multilobed, reticulated vacuole, while stationary phase cells contain a single large structure.
Identifier: GO:0000324
Synonyms: vacuole, cell cycle-correlated morphology
Parent terms: is a storage vacuole; is a lytic vacuole
Child terms with annotated genes: fungal-type vacuole lumen (3); fungal-type vacuole membrane (13)
